Gene set: CADO-ES1
Species: Homo sapiens
Database: Harmonizome dataset Sanger Dependency Map Cancer Cell Line Proteomics
Description: cell line derived from Ewing's Sarcoma Metastasis (Cell Model Passports, SIDM00961)
Link: https://cellmodelpassports.sanger.ac.uk/passports/SIDM00961
Set type: cell line
Association: gene-cell line associations by differential expression of genes across cell lines
Measurement: protein expression by mass spectrometry

Higher abundance (99):
- UBE2S (ubiquitin conjugating enzyme E2 S)
- KPNA7 (karyopherin subunit alpha 7)
- GFM2 (GTP dependent ribosome recycling factor mitochondrial GFM2)
- PTPRS (protein tyrosine phosphatase receptor type S)
- CHML (CHM like Rab escort protein)
- DUT (deoxyuridine triphosphatase)
- PTS (6-pyruvoyltetrahydropterin synthase)
- MCM6 (minichromosome maintenance complex component 6)
- TAF12 (TATA-box binding protein associated factor 12)
- ZNF703 (zinc finger protein 703)
- NUDT4 (nudix hydrolase 4)
- MAN2A1 (mannosidase alpha class 2A member 1)
- PI4KA (phosphatidylinositol 4-kinase alpha)
- SORD (sorbitol dehydrogenase)
- CIRBP (cold inducible RNA binding protein)
- LOC100507393 (putative uncharacterized protein FLJ44672-like)
- IRF2BPL (interferon regulatory factor 2 binding protein like)
- SMNDC1 (survival motor neuron domain containing 1)
- NEFL (neurofilament light chain)
- DMAP1 (DNA methyltransferase 1 associated protein 1)
- FABP6 (fatty acid binding protein 6)
- OXSR1 (oxidative stress responsive kinase 1)
- ABHD6 (abhydrolase domain containing 6, acylglycerol lipase)
- SLC1A4 (solute carrier family 1 member 4)
- MCM4 (minichromosome maintenance complex component 4)
- C8orf33 (chromosome 8 open reading frame 33)
- NME4 (NME/NM23 nucleoside diphosphate kinase 4)
- ENPEP (glutamyl aminopeptidase)
- KPNA2 (karyopherin subunit alpha 2)
- HMGN2 (high mobility group nucleosomal binding domain 2)
- CETN3 (centrin 3)
- EIF2AK4 (eukaryotic translation initiation factor 2 alpha kinase 4)
- PRMT6 (protein arginine methyltransferase 6)
- KMO (kynurenine 3-monooxygenase)
- FH (fumarate hydratase)
- MCM2 (minichromosome maintenance complex component 2)
- IGFBP2 (insulin like growth factor binding protein 2)
- MCM3 (minichromosome maintenance complex component 3)
- DNAJB1 (DnaJ heat shock protein family (Hsp40) member B1)
- ADAM1A (ADAM metallopeptidase domain 1A (pseudogene))
- GLG1 (golgi glycoprotein 1)
- EPPK1 (epiplakin 1)
- GINS4 (GINS complex subunit 4)
- TADA3 (transcriptional adaptor 3)
- PUF60 (poly(U) binding splicing factor 60)
- KNSTRN (kinetochore localized astrin (SPAG5) binding protein)
- MSRB2 (methionine sulfoxide reductase B2)
- FOXC2 (forkhead box C2)
- DPYSL2 (dihydropyrimidinase like 2)
- ERLEC1 (endoplasmic reticulum lectin 1)
- TGS1 (trimethylguanosine synthase 1)
- WDR44 (WD repeat domain 44)
- STAMBPL1 (STAM binding protein like 1)
- NEFM (neurofilament medium chain)
- UBE2T (ubiquitin conjugating enzyme E2 T)
- SEZ6L (seizure related 6 homolog like)
- PIAS1 (protein inhibitor of activated STAT 1)
- PBK (PDZ binding kinase)
- FDX1 (ferredoxin 1)
- EMC3 (ER membrane protein complex subunit 3)
- FAS (Fas cell surface death receptor)
- SYNE1 (spectrin repeat containing nuclear envelope protein 1)
- PPP1R21 (protein phosphatase 1 regulatory subunit 21)
- PIN1 (peptidylprolyl cis/trans isomerase, NIMA-interacting 1)
- WASF1 (WASP family member 1)
- TEX14 (testis expressed 14, intercellular bridge forming factor)
- FASN (fatty acid synthase)
- G3BP2 (G3BP stress granule assembly factor 2)
- TMA16 (translation machinery associated 16 homolog)
- MAPT (microtubule associated protein tau)
- PM20D2 (peptidase M20 domain containing 2)
- RRM1 (ribonucleotide reductase catalytic subunit M1)
- LAMC2 (laminin subunit gamma 2)
- IL18 (interleukin 18)
- NRGN (neurogranin)
- FBXO28 (F-box protein 28)
- PRR3 (proline rich 3)
- ARMC1 (armadillo repeat containing 1)
- ATXN10 (ataxin 10)
- ENO2 (enolase 2)
- MPHOSPH6 (M-phase phosphoprotein 6)
- HAUS1 (HAUS augmin like complex subunit 1)
- PKP1 (plakophilin 1)
- ARL3 (ARF like GTPase 3)
- RNF126 (ring finger protein 126)
- SIRPA (signal regulatory protein alpha)
- AKAP12 (A-kinase anchoring protein 12)
- DOHH (deoxyhypusine hydroxylase)
- CHCHD2 (coiled-coil-helix-coiled-coil-helix domain containing 2)
- IMPA1 (inositol monophosphatase 1)
- KDSR (3-ketodihydrosphingosine reductase)
- MFSD1 (major facilitator superfamily domain containing 1)
- KLC3 (kinesin light chain 3)
- TUBB3 (tubulin beta 3 class III)
- LUC7L (LUC7 like)
- SKP1 (S-phase kinase associated protein 1)
- GRSF1 (G-rich RNA sequence binding factor 1)
- STARD3 (StAR related lipid transfer domain containing 3)
- MATN2 (matrilin 2)

Lower abundance (99):
ACOT1, ACOT9, ADAM17, AFG3L2, AK4, AMFR, ARMC10, ATP1B1, BCAM, BCS1L, BMS1, CAT, CAV2, CD58, CHID1, CHTOP, CNPY4, CRELD2, CTSC, DHRS1, DNAAF10, DNAJB14, DPP9, EMG1, EPHB2,
EPHB4, FAM20B, FANCA, FNDC3B, FREM2, GCLC, GFER, GIT2, GNG12, GPR45, GRP, HEBP1, HSPG2, ICAM5, INPP4A, ITPR1, ITSN2, KLHL40, LGALS3BP, LOC105375686, LRCH1, LRRC7, MAGT1, MIOS, MLEC,
MMP15, MRM1, MTERF4, MYPN, NCKAP1, NCKAP1L, NDC80, NR1I3, OPA3, PARVA, PCBD2, PDLIM5, PEX11B, PHF10, PIK3R4, PODXL, PON2, PPAN, PSMB8, RALB, RBMS2, SCAMP2, SEH1L, SH3BP4, SIKE1,
SMPD4, SMUG1, SNX4, SORBS1, STX5, SURF1, TFAP2D, TINAGL1, TJAP1, TMEM106B, TMEM109, TMEM214, TMT1A, TMTC3, TRIM56, TSLIG1, TYK2, UTRN, VAMP3, WARS2, ZC3HAV1, ZFYVE16, ZNF687, ZNRF2
